Organism: Homo sapiens
Source: miEAA, miRPathDB GO Biological process mature

microRNAs (1):
hsa-miR-223-3p

microRNA set: regulation of acute inflammatory response
